Talbutal
Homo sapiens, Harmonizome dataset HMDB Metabolites of Enzymes

Link: http://www.hmdb.ca/metabolites/HMDB14451
Set type: metabolite
Association: protein-metabolite associations by manual literature curation
Measurement: association by literature curation

Genes (8):
GABRA1, GABRA2, GABRA3, GABRA4, GABRA5, GABRA6, GRIA2, GRIK2
